ADP signalling through P2Y purinoceptor 12
Homo sapiens, miEAA, miRPathDB Reactome mature

microRNAs (4):
hsa-miR-1-3p, hsa-miR-1287-5p, hsa-miR-6816-3p, hsa-miR-8080
